Organism: Rattus norvegicus
Source: Gene Ontology annotations
Aspect: biological process
Evidence codes: ISO sequence orthology; ISS sequence or structural similarity

Genes annotated directly (2):
- Shfl (shiftless antiviral inhibitor of ribosomal frameshifting): involved in, ISS; ISO
- Epg5 (ectopic P-granules 5 autophagy tethering factor): acts upstream of or within, ISO

Further genes annotated to more specific terms (3):
- Ifngr1 (interferon gamma receptor 1)
- Ifng (interferon gamma)
- Ifngr2 (interferon gamma receptor 2)

GO term: response to type III interferon
Any process that results in a change in state or activity of a cell or an organism (in terms of movement, secretion, enzyme production, gene expression, etc.) as a result of a type III interferon stimulus. Interferon lambda is the only member of the type III interferon found so far.
Identifier: GO:0034342
Synonyms: response to type III IFN
Parent terms: is a response to cytokine; part of innate immune response
Child terms with annotated genes: cellular response to type III interferon (3)
